Gene list: NOL6
Species: Homo sapiens
Database: Enrichr library huMAP
Set type: proteins that physically interact with the named protein or belong to its complex
Resource: http://proteincomplexes.org/

Genes (25):
- DDX24 (DEAD-box helicase 24)
- DHX57 (DExH-box helicase 57)
- FBL (fibrillarin rRNA 2'-O-methyltransferase)
- GNL3 (G protein nucleolar 3)
- HNRNPU (heterogeneous nuclear ribonucleoprotein U)
- LARP1 (La ribonucleoprotein 1, translational regulator)
- MYBBP1A (MYB binding protein 1a)
- NPM1 (nucleophosmin 1)
- PABPC4 (poly(A) binding protein cytoplasmic 4)
- RBM28 (RNA binding motif protein 28)
- RPL10 (ribosomal protein L10)
- RPL3 (ribosomal protein L3)
- RPL30 (ribosomal protein L30)
- RPL6 (ribosomal protein L6)
- RPL7 (ribosomal protein L7)
- RPLP0 (ribosomal protein lateral stalk subunit P0)
- RPS14 (ribosomal protein S14)
- RPS25 (ribosomal protein S25)
- RPS3A (ribosomal protein S3A)
- RPS4X (ribosomal protein S4 X-linked)
- RPS5 (ribosomal protein S5)
- RPS7 (ribosomal protein S7)
- RRBP1 (ribosome binding protein 1)
- RRP9 (ribosomal RNA processing 9, U3 small nucleolar RNA binding protein)
- TSR1 (TSR1 ribosome maturation factor)
